# PITX2 (paired like homeodomain 2)

Organism: Homo sapiens
Source: ChEA3, ARCHS4 co-expression library
Content: the 300 genes whose expression follows the factor's most closely across public RNA-seq samples

Co-expressed genes (300):
COL8A2, COL4A3, RAPSN, SGCA, COL4A4, CAV3, AFP, PRKAG3, TPM2, NODAL, SLN, MYF6, PDLIM3, ENO3, SMTNL2, STAC3, RBM24, CACNG1, AGL, MGARP, MYOZ1, MYL11, MYL1, FITM1, MYOT,
TNNI1, TNNT3, APOA1, DUSP13B, KLHL41, TNNT1, CACNA1S, TMOD4, CASQ1, TNNC2, GATA6, HAS2, TNNI2, MYLK2, PYGM, FBP2, RHOBTB3, COX6A2, DHRS7C, ASB5, SYPL2, SMPX, JPH2, CKM, ANKRD23,
KLHL38, ACTA1, ASB10, MYBPC2, VGLL2, SRL, AMPD1, EGFLAM, FHL3, SCN4A, SMTNL1, RYR1, TNNC1, TRIM54, ALPK3, VTN, PGAM2, MYBPC1, SEMA6C, RPL3L, MYADML2, MYH2, HJV, ATP2A1, TCAP,
TXLNB, MYO18B, SMCO1, BAMBI, MUSTN1, KLHL40, APOBEC2, JPH1, OSTC, PERM1, ADSS1, LRRC39, MB, IGDCC4, ACTN2, PPP1R3A, IDH1, MYPN, TCEAL9, KLHL31, UNC45B, DUSP29, TMEM98, SGCG, LDB3,
UCP3, PSMB5, NRAP, TMEM38A, GXYLT2, LMOD2, CDH11, MYOZ3, TMSB4XP4, PGM1, ACTN3, DACT1, SMYD1, HSPB3, PACSIN3, TRDN, GATA4, PRDX4, PGM3, CFL2, GSTP1, SLC4A11, SIX1, HAND1, SH3BGR,
CALU, PPP1R3C, PLA2G12B, CKMT2, CER1, AMOTL1, COL3A1, STYXL2, NEB, PDHA1, GAMT, TCEA3, HMGCS2, CA3, FGB, LRRC30, CALML6, LAPTM4B, COL5A2, GSTA2, IHH, MDK, SPEG, SGCD, HSPB2,
CAP2, CSRP3, GPX8, PFKFB1, NT5C1A, LRRC14B, LMCD1, PRKAB2, CLCN1, MYOM3, TTN, OBSCN, PLPP7, S100A13, LAMB1, MYOM1, P3H2, TSPAN6, GATA5, COL5A1, FBXO40, LEFTY2, COL4A5, MYOC, MFAP2,
DES, CMYA5, MYH1, CORO6, ASB2, ACTC1, PDGFC, SPARC, KCNJ12, PABPC4L, PRDX3, KBTBD13, ANKRD2, USP13, UNC93A, IP6K3, TRIM63, COXFA4, SYNPO2, SPATS2L, FNDC5, CHCHD3, MYOM2, GPC6, XIRP2,
DCAF6, PDHB, SKP2, ABRA, TBX15, PHKA1, CHRND, TMEM52, LRRC2, HEPH, TEAD1, SYNPO2L, COL4A6, MORF4L2, FLRT3, STBD1, ID3, MSS51, APOA4, FHL1, NEXN, MYH7, ACAA2, SMLR1, ARHGAP42,
MAGEB17, MYL3, TRIP10, CDH15, TCEAL8, CHRNG, FGG, COQ8A, AKR1D1, SVIL, FRAS1, NTS, PRDX1, FAM114A1, H2AZ1, SERPINH1, ADPRHL1, SOAT2, FGF6, LBX1, ZNF106, SLC25A4, PPIC, GSC, SERPINA7,
ART5, DDIT4L, MIXL1, MEST, SLC39A2, NTF3, FGF10, GPC3, LUM, PTGR1, HCLS1, AK1, SLC29A2, PFKM, CYP26A1, MYOG, SHISA4, LRRC20, MRPL22, KDELR3, BEX3, COX7A1, DCPH1, IDI2, CHRNA1,
KERA, CCNG1, TPI1, LAPTM5, CD53, BMP4, FABP5, HAPLN1, CAPN3, BMP2, FERMT2, RPL7P3, KLHL30, ARSL, TRIM55, DKK2, LRRN4, NMRK2, PLS3, MAPK12, PPP2R3A, UQCRC1, WNT5A, SAR1A, SNAI2
